Organism: Mus musculus
Source: miEAA, miRPathDB GO Molecular function mature

microRNAs (4):
mmu-miR-378b, mmu-miR-206-3p, mmu-miR-151-3p, mmu-miR-463-3p

microRNA set: protein tyrosine kinase activity
